Organism: Mus musculus (genes given as human orthologs)
Source: Harmonizome dataset Allen Brain Atlas Adult Mouse Brain Tissue Gene Expression Profiles
Set type: tissue
Association: gene-tissue associations by differential expression of gene across tissues
Measurement: gene expression by in situ hybridization

High expression (447):
RABGAP1L, TBXAS1, SP1, PLEKHA3, LENG1, GARRE1, SHD, SHISA4, JAG1, PITX2, YTHDF3, UGT1A4, GTPBP10, OR10V1, IGHMBP2, RANBP17, C11orf52, HCRT, RNF24, TENT5A, ARMCX3, TPGS1, MOV10L1, GCGR, C1orf174,
XIRP2, CLCF1, BORA, VSIG8, KAT14, RRS1, CWC25, PARP3, VASH2, ITPRIPL1, ICAM4, DYNLT1, FCRL5, THEM5, SMIM23, DCLRE1B, PCDHB3, ASF1A, GPR107, RAB8A, FAABTP, HYCC1, L3MBTL1, THAP4, MYL6B,
RNF151, CATSPERG, VMO1, TMC3, MAGEA10, CWC27, DCAF10, ING4, ITGB6, LYSET, RNASE10, SLC25A38, CNPY3, P2RX3, BHLHA15, LOXL3, CHSY1, GADD45B, NEUROG1, SLC3A1, AREG, GABRP, BTF3L4, AZGP1, CCDC93,
SPATS1, CFTR, ADRA2A, CDC42EP2, RETREG1, XPA, EFCAB5, RHEBL1, MAGED1, ERCC4, DMBT1, JARID2, TNFRSF17, LDOC1, MEGF6, IL7, RBM44, DCLK1, TOR1B, MOS, RPA3, OR5A1, PRDM15, PWWP2B, NTNG2,
RAI1, SLC9A6, PI15, ZNF618, FAT1, GET3, CAPN13, PMCH, ALG8, ZBTB44, SEMA3D, RFC1, DPAGT1, NUDT1, NBR1, KRABD3, OR1Q1, TBX2, KIF2C, CAVIN3, ERGIC2, WIPI1, TIMP2, EPPIN-WFDC6, G3BP2,
TRIM54, ZNF235, SH3TC2, TMEM179, CD200R1, OTX1, DUSP19, IL12B, ETFDH, YDJC, PAFAH2, DUOX1, IGSF6, SETD1A, SEMA4D, FGF9, GTSF1, ZNF704, GNG2, STARD6, MSX2, IL17RD, CEP41, CDH23, SLC7A6,
SCOC, IL10, SLC30A5, ARL14EPL, ANKRD42, IGF2, TMC2, FBXL4, ARHGAP45, TOPBP1, BPIFB6, MME, BRIX1, UBE3D, TMEM243, ZNF205, MUC13, SEMA4B, FLII, MARVELD2, TIMM9, TTC3, PQBP1, C3AR1, POLE3,
RAP1GAP2, CRELD2, RHOD, FFAR2, BPGM, ASCL1, NFATC2, SORCS3, MPV17L2, CWC15, DNAJB8, PTP4A1, ARAF, IZUMO1R, HSDL1, P2RY10, TSC2, ECHDC1, ISL2, POLD1, AMHR2, FNBP4, NTMT1, SPATA6, ABCC12,
MED9, USP13, KLHDC9, SMAD2, TBC1D2, FPGS, C3orf70, KRT34, LSM1, PIK3C2A, CFAP206, SKIC3, RPS6KA4, LRRN4CL, TSHR, CABYR, LUC7L, SPIC, GAREM2, CBX5, BPIFB3, CCR5, VWA1, HSD3B2, RPS23,
DDRGK1, F13B, PLA2G10, HINT3, ASPRV1, ART4, ARRDC5, EPS8L1, SCG5, ADCYAP1, LAP3, MSR1, FGFBP3, LAIR1, LTB4R, RBBP9, SNRPA1, MMP21, DDX39B, SLC39A2, DTNB, AP2S1, GLYR1, MACROH2A1, GFI1,
SSU72, WWC2, FAM76A, ITM2A, COPG1, NTS, FBLN1, N4BP1, SAP18, TMEM120A, SYT15, KLRG1, TYRP1, ZNF250, HABP2, EDDM3B, TEPSIN, GFY, ANKRD49, KRT14, ALG2, IL10RA, ASPN, IAPP, DCXR,
RSL24D1, COX7A2L, CHODL, CHAF1A, DCLRE1C, LDHC, MMP13, TIFA, TATDN1, ALG5, SKAP1, HUS1B, CNOT10, SMYD4, P2RX1, SNCAIP, SIMC1, RFX4, NUBPL, CYB5D2, PYCR2, HOXC8, SQSTM1, OSR1, SLC29A3,
AFP, OR51I1, NXPH3, NKAIN1, BFSP2, NPM2, CHRNA10, TM9SF2, C19orf81, SCP2D1, MOB1A, TXN2, MIEF2, PCDH11X, GKAP1, NEK2, SGCA, PHF1, CD5, AZI2, NPC2, CEP162, NRSN2, TNRC6A, TRHR,
CARF, RBM4, CIDEA, ALOX5AP, ACTRT3, HHIPL1, TAOK3, SMG7, SPATA31F1, PTPN23, TCAP, KIF26A, ALDH1L1, EAF2, BUD23, BPIFA2, ELF2, DERA, SPATA3, DENND4A, NATD1, SLC6A3, AGMAT, CEP192, TREML1,
UCP1, KATNIP, BMPER, CCNB3, CTPS2, NME3, UNG, POLR3D, CLK3, CHRNB1, DHRS7C, SCARA5, ARFIP1, WASHC3, WFDC5, OCRL, SKA2, LRWD1, TACR3, BAIAP2L1, EIF3M, CPVL, CASTOR2, C1QTNF3, RBPMS,
LMO1, POU2AF2, MIB2, S100G, CHST3, RASL12, VCL, MMP2, SETD5, LGI4, NSG2, SNAPC5, TGM5, LSM3, DENND1B, RBMX2, EDN3, OTOA, CTSC, COMMD2, SLC23A1, CPXM2, GPR62, KIF17, TTC23L,
HDC, TLX1, CMTM7, THNSL2, KRT24, FAM114A2, AHCYL2, CHD5, CENPK, BTBD16, RAB31, WDR86, TMEM181, CDK20, CRY1, REEP6, FNDC3A, NPHP1, EED, RALGDS, MB, GUF1, RBBP6, ZSCAN12, JPT2,
DPT, BCS1L, TSPAN11, NUCB2, CENPL, TMUB1, EVC2, ALKBH2, TMCO6, MRGBP, PKP1, PLA2G15, APLN, IRAK3, PAN3, WDR6, FLRT1, TBC1D32, DNTTIP1, NFKBIZ, CDK15, CCDC73

Low expression (515):
KRT82, ARL11, SPOPL, SPPL2C, C11orf86, DNAH11, RNF7, PCLAF, FOXN2, ZDHHC21, RNFT2, LAPTM4B, LY6G5C, B3GALT1, ANKEF1, GSC, SLCO6A1, RNF20, FAM227A, IFNE, GRIK4, MMS22L, B3GNT7, NEB, SERPINA7,
CLYBL, CCDC27, PEX11B, COL5A3, DESI2, COL4A6, MARCHF3, TM4SF20, SMTNL2, ZNF667, CD72, KCP, SSMEM1, ZNF341, RBBP4, MRGPRX4, INIP, ING5, ING2, CIMAP1A, TARM1, OTOG, PUS7L, CCNJ, TUBGCP4,
SRSF11, FAM91A1, RPP25, DNASE1L1, AGRP, AMBP, CHM, MORC4, MOB3A, KSR1, NPVF, PPP1R3D, CHST14, AK9, GIPR, VPS36, SLC6A2, PIGX, GFOD1, LAYN, DRC11, GREB1L, LIF, GTSF1L, OR13J1,
ZPLD1, SIN3A, HOXA7, ZNF180, CATSPER1, WIZ, AGXT2, CA7, UMODL1, MRPS24, OTUD6A, MCM6, KIF9, ANKRD34A, PLAC8L1, RWDD3, CEP20, GARIN5A, CMTM2, PKD1L2, CORO2B, ATP10A, DDIAS, GMPPB, RALGAPB,
LYPD5, ZBTB16, ZNHIT2, TBL1X, PJVK, EXOC5, PRKX, LRRIQ1, ZNF697, TBX10, NANOG, DPPA2, PIGM, DNAAF6, NT5C2, CYB5R4, ADGRB1, PCGF3, KCTD17, WDR12, TEX22, POLR2E, CDK5, CEP55, ETFB,
SMURF2, TAS2R38, UBE2U, METAP1, SNX5, ARHGAP32, INSC, PTGER3, FOXD4, MIDEAS, SYNDIG1, GRB14, MAP2K2, EEF1AKMT2, TRIM8, NMU, PFDN4, MPP7, GPR15, AOC3, CD207, SIT1, HAO2, PDAP1, MCHR1,
PABPC5, MTHFS, POLR2G, HPGD, ZNF652, NUP153, PRPSAP1, SOCS3, MDC1, SMOC2, CHERP, HYAL2, CACTIN, KCNK15, FOXRED2, GON4L, TESK1, CGGBP1, PADI3, KLHL14, ZFP2, SMAGP, ADAMDEC1, CDC26, TMEM217,
ANKRD34C, GRPEL2, MYCBP, DIO2, GFRAL, IGF2R, UBE2D2, DEPDC1B, LPP, TRIM10, KIF21B, DLGAP5, MFSD12, OGFOD2, KDM5C, RILP, SLC9A4, DTNBP1, RAB7A, MTRF1L, ABCG8, IL1RAPL2, ZC2HC1A, MARVELD3, H1-0,
CFL1, TMEM255B, TSPAN5, HPS4, JMJD1C, APOBR, TEX30, PYGM, NDUFAF8, HDX, MICB, RHOT1, PNLIPRP2, POLL, PIK3CB, LEMD3, CENPU, RAD51C, MTPAP, UBE2C, MINPP1, KRTAP13-2, MSRB3, DRC10, CHMP2B,
RAPGEF6, NLRP2, BIN3, PSMD12, DHX32, TAF5L, ATP5MC1, MRPL40, GAS2L1, USP36, HES2, ISX, RECQL5, RNF217, LMNB2, KATNA1, MXD1, SNRNP200, NTAQ1, RSPO2, ZCCHC3, COL27A1, RFXANK, DYNC2I1, ASPM,
GNG10, CKLF, NSMCE4A, OR51I2, FAAH, GRSF1, SMARCAD1, NT5M, SLC25A44, CSPP1, EPB42, PDS5A, FIBCD1, SS18, SLC35D1, SERAC1, CXCL6, IBSP, SHCBP1L, C4orf17, TMEM220, PATL2, TWIST1, GPAM, NCBP2,
TRIO, C6orf118, ATP9B, QRICH1, CCDC13, MORN2, HNRNPF, ABRAXAS1, UBE2E1, SLC46A1, EMC2, TRIM33, SLC4A7, POLI, SLC35F3, NHLRC2, C12orf60, CLEC16A, PACSIN3, RHOBTB2, UGT2B10, INSM2, SMAD1, CRISP1, CSGALNACT1,
DARS1, ARMC10, GAS2L3, GOLPH3, FBXL17, PTRHD1, BHLHE40, TBC1D7, THAP7, HIF1AN, NUS1, HAL, MBD2, CASP2, C4orf36, PHF7, INTS4, NET1, DIPK1C, CCDC90B, QTRT1, DNTTIP2, ADA, PTPRR, COX18,
DPP3, SERINC4, HOXC4, MYO1E, C12orf42, PLGRKT, PATE2, PRDM16, P3H2, DENND3, ADGRG4, LOC100652824, AGR3, DDX49, ZDHHC16, COA4, KRT6B, L3MBTL3, SPRYD7, PDPN, CCDC134, MSGN1, TRARG1, INCENP, RNF222,
TBCK, COX4I2, LRRC8B, RDH11, TG, IL1R2, GALC, CHP2, DLG5, IZUMO1, ZKSCAN1, KBTBD2, GEMIN7, PEX10, WASF1, DHX35, GMNC, UQCRC2, RASA2, MAFB, RO60, LRRC59, BMAL1, XRRA1, SEMA3G,
EML1, TPPP2, PIGH, SRSF9, LTC4S, RAPGEF4, CXCR5, MRPL11, MGAT3, MSX1, BLOC1S5, SUOX, TMED6, XKR7, IAH1, LPXN, HPS1, TMEM216, SNAP23, MMP28, ATPSCKMT, GRM6, COG3, SIK2, TSPYL5,
CCDC18, FMO4, MAP3K5, TMEM74, FRAS1, KLHL3, FITM1, ESR2, CASP16P, ACAP3, TMEM178A, RAB10, TAF9B, CKAP2, SPEN, BYSL, CREB1, KRT75, PCDHB11, OTC, TAF11, SH3RF3, SETDB1, CEP126, RBM39,
RBFOX2, SLC71A2, CNOT8, MYRIP, VRK1, DTL, TOLLIP, UCHL5, MYO5C, RAB34, ADNP, CLOCK, RNF41, DAO, TMEM135, PM20D1, TEX12, SMCO2, DDX6, MRGPRG, TEX28, PRSS45P, PRPS1L1, NLRP10, ARHGEF6,
PGBD5, AQR, ARHGEF28, ASB1, OVGP1, CLEC18B, PRKD2, KERA, KIAA1549L, NTRK3, MGAT5B, TFAP2B, CENPH, MED21, KRT73, SACK1A, TBC1D21, SBK3, RNF4, PTK7, XDH, DUSP4, URM1, OR9A2, FARP1,
RIGI, TOR2A, KLRB1, C16orf46, OR1N2, PCDHB2, PPIL6, VEGFC, TTC38, SIGLEC8, HSPB6, GLG1, MIEF1, DUS4L, SMC6, OR14J1, ARAP2, UNC5C, WSCD2, LYRM9, OPCML, ATG12, SNRPD3, THNSL1, RNF207,
EGR2, HGS, EGR4, SERTAD1, TMEM44, SRM, TRIM6-TRIM34, PCYT1A, OSBPL1A, MPZ, MTRFR, GNL3, IFT46, TMEM97, MMP23B

Set: Parasubthalamic nucleus
